relapsing fever
Homo sapiens, Harmonizome dataset DISEASES Text-mining Gene-Disease Association Evidence Scores

A primary bacterial infectious disease that results_in infection, has_material_basis_in Borrelia, which is transmitted_by tick or transmitted_by body louse. (Human Disease Ontology, DOID_13034)

Set type: disease
Association: gene-disease associations from automated text-mining of biomedical literature
Measurement: association by text-mining

Genes (50):
- AKAP13 (A-kinase anchoring protein 13)
- ARSI (arylsulfatase family member I)
- CLPX (caseinolytic mitochondrial matrix peptidase chaperone subunit X)
- CCDC85B (coiled-coil domain containing 85B)
- PURB (purine rich element binding protein B)
- ADSS2 (adenylosuccinate synthase 2)
- CXCL13 (C-X-C motif chemokine ligand 13)
- ELK3 (ETS transcription factor ELK3)
- CFHR1 (complement factor H related 1)
- PURA (purine rich element binding protein A)
- PLG (plasminogen)
- MAP6 (microtubule associated protein 6)
- TBX22 (T-box transcription factor 22)
- ADSL (adenylosuccinate lyase)
- SUMF2 (sulfatase modifying factor 2)
- IL10 (interleukin 10)
- MRS2 (magnesium transporter MRS2)
- RAG2 (recombination activating 2)
- REST (RE1 silencing transcription factor)
- IGFBP7 (insulin like growth factor binding protein 7)
- HPRT1 (hypoxanthine phosphoribosyltransferase 1)
- GAB2 (GRB2 associated binding protein 2)
- SERPING1 (serpin family G member 1)
- GPR162 (G protein-coupled receptor 162)
- CSN2 (casein beta)
- CFLAR (CASP8 and FADD like apoptosis regulator)
- MVK (mevalonate kinase)
- SHMT1 (serine hydroxymethyltransferase 1)
- CFH (complement factor H)
- RIPK1 (receptor interacting serine/threonine kinase 1)
- NDUFS3 (NADH:ubiquinone oxidoreductase core subunit S3)
- TNF (tumor necrosis factor)
- CD70 (CD70 molecule)
- LOXL1 (lysyl oxidase like 1)
- IL6 (interleukin 6)
- CXCL8 (C-X-C motif chemokine ligand 8)
- SAA2 (serum amyloid A2)
- TNFAIP3 (TNF alpha induced protein 3)
- TICAM2 (TIR domain containing adaptor molecule 2)
- TNFRSF1A (TNF receptor superfamily member 1A)
- TNFRSF1B (TNF receptor superfamily member 1B)
- HTRA1 (HtrA serine peptidase 1)
- CA4 (carbonic anhydrase 4)
- SELP (selectin P)
- TIA1 (TIA1 cytotoxic granule associated RNA binding protein)
- IGHV3-30 (immunoglobulin heavy variable 3-30)
- CD27 (CD27 molecule)
- SAA1 (serum amyloid A1)
- NFKBIA (NFKB inhibitor alpha)
- ACP3 (acid phosphatase 3)
